neuromuscular junction
Rattus norvegicus, Gene Ontology annotations

The junction between the axon of a motor neuron and a muscle fiber. In response to the arrival of action potentials, the presynaptic button releases molecules of neurotransmitters into the synaptic cleft. These diffuse across the cleft and transmit the signal to the postsynaptic membrane of the muscle fiber, leading to a change in post-synaptic potential.

Identifier: GO:0031594
Parent terms: is a synapse
Child terms with annotated genes: postsynapse of neuromuscular junction (1)
Aspect: cellular component
Evidence codes: EXP inferred from experiment; IBA biological aspect of ancestor; IDA direct assay; IEA electronic annotation; IEP expression pattern; IMP mutant phenotype; ISO sequence orthology; ISS sequence or structural similarity; NAS non-traceable author statement

Genes annotated directly (53):
- Prkce (protein kinase C, epsilon): is active in, EXP PMID:26625935; IDA PMID:26625935
- Ppp1r9a (protein phosphatase 1, regulatory subunit 9A): located in, IDA PMID:9362513
- Erbin (erbb2 interacting protein): is active in, IDA PMID:11279080; IEP PMID:11279080; IMP PMID:11279080
- F2r (coagulation factor II (thrombin) receptor): located in, IDA PMID:12815704
- Prkaca (protein kinase cAMP-activated catalytic subunit alpha): is active in, IDA PMID:11716788 | located in, ISO
- Pclo (piccolo (presynaptic cytomatrix protein)): located in, IDA PMID:17156365
- Rph3a (rabphilin 3A): is active in, IDA PMID:8060298
- Colq (collagen like tail subunit of asymmetric acetylcholinesterase): is active in, ISO | located in, ISO
- Dlg1 (discs large MAGUK scaffold protein 1): is active in, IBA | located in, IEA; ISO
- Slc18a3 (solute carrier family 18 member A3): is active in, IDA PMID:8622973; IDA PMID:9182805; IMP PMID:9182805
- Snta1 (syntrophin, alpha 1): is active in, IBA | located in, IDA PMID:7819523
- Psen1 (presenilin 1): located in, IDA PMID:16595164
- Pdzrn3 (PDZ domain containing RING finger 3): is active in, IBA | located in, ISO
- Utrn (utrophin): is active in, IBA | located in, IDA PMID:9604203; ISO
- Efna2 (ephrin A2): located in, IDA PMID:11414792
- Unc13b (unc-13 homolog B): is active in, IBA | located in, ISO
- Dlg4 (discs large MAGUK scaffold protein 4): is active in, IBA | located in, IEA
- Lrp4 (LDL receptor related protein 4): located in, ISS (part of myotube); IEA; ISO
- Ache (acetylcholinesterase): is active in, IDA PMID:26820598; ISO | located in, ISO
- Ank3 (ankyrin 3): located in, IDA PMID:12657669
- Dlg2 (discs large MAGUK scaffold protein 2): is active in, IBA | located in, IEA
- Unc13a (unc-13 homolog A): is active in, IBA | located in, ISO
- Cdk5 (cyclin-dependent kinase 5): is active in, IDA PMID:11276227 | located in, IDA PMID:11276227
- Prkcq (protein kinase C, theta): located in, IDA PMID:7738116
- Slc8a3 (solute carrier family 8 member A3): located in, ISS; IEA; ISO
- Sync (syncoilin, intermediate filament protein): is active in, IBA | located in, IEA; ISO
- Dlg3 (discs large MAGUK scaffold protein 3): is active in, IBA | located in, IEA
- Epha7 (Eph receptor A7): is active in, IDA PMID:11414792 | located in, IDA PMID:11414792
- Syngr3 (synaptogyrin 3): is active in, IBA; ISO | located in, ISO
- Musk (muscle associated receptor tyrosine kinase): is active in, ISO | located in, IDA PMID:9698449; IEA; ISO
- Ptn (pleiotrophin): located in, IDA PMID:8812110
- Cav3 (caveolin 3): located in, IDA PMID:12923236
- Cib2 (calcium and integrin binding family member 2): located in, IEA; ISO
- Chrna1 (cholinergic receptor nicotinic alpha 1 subunit): is active in, ISO | located in, IEA; ISO
- Napa (NSF attachment protein alpha): is active in, IDA PMID:11718992
- P2rx7 (purinergic receptor P2X 7): is active in, ISO | located in, ISO
- Unc13c (unc-13 homolog C): is active in, IBA
- Akap1 (A-kinase anchoring protein 1): is active in, IDA PMID:11716788 | located in, IDA PMID:11716788
- Cdh15 (cadherin 15): located in, IEA; ISO
- Kcnn3 (potassium calcium-activated channel subfamily N member 3): located in, IDA PMID:11311547
- Ngfr (nerve growth factor receptor): is active in, IDA PMID:20433604; ISO | located in, IEA
- Stxbp5 (syntaxin binding protein 5): is active in, IDA PMID:9620695; IEP PMID:9620695
- Epha4 (Eph receptor A4): located in, IDA PMID:11414792
- Thbs4 (thrombospondin 4): located in, IDA PMID:7490284
- Cyth1 (cytohesin 1): is active in, IDA PMID:9927699; IMP PMID:9927699
- Rapsn (receptor-associated protein of the synapse): is active in, IBA; ISO | located in, IDA PMID:19344765; IEA; ISO
- Cdk5r1 (cyclin-dependent kinase 5 regulatory subunit 1): located in, IDA PMID:11276227
- Nlgn1 (neuroligin 1): located in, NAS PMID:28194405
- Postn (periostin): located in, IDA PMID:19620321
- Dok7 (docking protein 7): is active in, ISO | located in, IEA; ISO
- Gria1 (glutamate ionotropic receptor AMPA type subunit 1): located in, IDA PMID:19918122
- Fchsd2 (FCH and double SH3 domains 2): is active in, IBA
- Fchsd1 (FCH and double SH3 domains 1): is active in, IBA

Genes annotated directly: located in, ISO (23):
- Syp (synaptophysin)
- Sv2a (synaptic vesicle glycoprotein 2a)
- Trip4 (thyroid hormone receptor interactor 4)
- Nefm (neurofilament medium chain)
- Cxadr (CXADR cell adhesion molecule)
- Kcnc3 (potassium voltage-gated channel subfamily C member 3)
- Nrg1 (neuregulin 1)
- Hdac4 (histone deacetylase 4)
- Itga7 (integrin subunit alpha 7)
- Des (desmin)
- Serpine2 (serpin family E member 2)
- Camk2d (calcium/calmodulin-dependent protein kinase II delta)
- Kcnc4 (potassium voltage-gated channel subfamily C member 4)
- Myh10 (myosin heavy chain 10)
- Spock1 (sparc/osteonectin, cwcv and kazal like domains proteoglycan 1)
- Dnaja3 (DnaJ heat shock protein family (Hsp40) member A3)
- Col4a5 (collagen type IV alpha 5 chain)
- Itgb1 (integrin subunit beta 1)
- Slc5a7 (solute carrier family 5 member 7)
- Ntrk2 (neurotrophic receptor tyrosine kinase 2)
- App (amyloid beta precursor protein)
- Myh9 (myosin, heavy chain 9)
- Prkar1a (protein kinase cAMP-dependent type I regulatory subunit alpha)

Genes annotated directly: is active in, ISO (19):
- Erbb4 (erb-b2 receptor tyrosine kinase 4)
- Dlgap4 (DLG associated protein 4)
- Rock2 (Rho-associated coiled-coil containing protein kinase 2)
- Erbb2 (erb-b2 receptor tyrosine kinase 2)
- Chrne (cholinergic receptor nicotinic epsilon subunit)
- Lamc1 (laminin subunit gamma 1)
- Apbb1 (amyloid beta precursor protein binding family B member 1)
- Vamp1 (vesicle-associated membrane protein 1)
- Stx1b (syntaxin 1B)
- Dock7 (dedicator of cytokinesis 7)
- Tuba1a (tubulin, alpha 1A)
- Pls3 (plastin 3)
- Lamb2 (laminin subunit beta 2)
- Dlgap3 (DLG associated protein 3)
- Syt2 (synaptotagmin 2)
- Crkl (CRK like proto-oncogene, adaptor protein)
- Adora3 (adenosine A3 receptor)
- Itga3 (integrin subunit alpha 3)
- Cd2ap (CD2-associated protein)

Genes annotated directly: is active in, IEA; ISO (11):
- Chrnb1 (cholinergic receptor nicotinic beta 1 subunit)
- Chrnd (cholinergic receptor nicotinic delta subunit)
- Crk (CRK proto-oncogene, adaptor protein)
- Dnajc5 (DnaJ heat shock protein family (Hsp40) member C5)
- Lama2 (laminin subunit alpha 2)
- Lama4 (laminin subunit alpha 4)
- Lama5 (laminin subunit alpha 5)
- Large1 (LARGE xylosyl- and glucuronyltransferase 1)
- Nefl (neurofilament light chain)
- Sarm1 (sterile alpha and TIR motif containing 1)
- Stxbp5l (syntaxin binding protein 5L)

Complexes and other annotated entities (2):
- NLGN1(+SSA+SSB) - NRXN1-beta(-SS4) complex: located in, NAS PMID:28194405
- NLGN1(-SSA-SSB) - NRXN1-beta(-SS4) complex: located in, NAS PMID:28194405

Further genes annotated to more specific terms (1):
Bloc1s6
